Organism: Homo sapiens
Source: GenCC gene-disease validity submissions

Genes (1):
- TBCE (tubulin folding cofactor E): moderate (autosomal recessive, Ambry Genetics); supportive (autosomal recessive, Orphanet) PMID:12389028

Disease: autosomal recessive Kenny-Caffey syndrome
Identifier: MONDO:0009486
